Organism: Homo sapiens
Source: Rat Genome Database disease ontology annotations
Evidence codes: EXP inferred from experiment; IAGP association of genotype and phenotype; ISS sequence or structural similarity

Genes annotated directly (1):
- NPHP4 (nephrocystin 4): EXP from CTD; IAGP from ClinVar; IAGP from OMIM; 13 more

Disease: nephronophthisis 4
A nephronophthisis that has material basis in mutation in the NPHP4 gene on chromosome 1p36.31.
Identifier: DOID:0111115
Synonyms: juvenile nephronophthisis 4; NPHP4
Parent terms: is a nephronophthisis
